Organism: Homo sapiens
Source: CellMarker 2.0
Tissue: Intestine
Condition: normal

Marker genes (1):
- CXCR3 (C-X-C motif chemokine receptor 3): experiment (PMID 33813036)

Cell type: T helper 1(Th1) cell, Intestine
Cell Ontology: CL:0000545
Papers: Deep Analysis of the Peripheral Immune System in IBD Reveals New Insight in Disease Subtyping and Response to Monotherapy or Combination Therapy. Cellular and molecular gastroenterology and hepatology 2021 (PMID 33813036)
